Organism: Homo sapiens
Source: Harmonizome dataset PFOCR Pathway Figure Associations 2024
Set type: pathway
Association: protein-pathway associations extracted from figures in published literature
Measurement: association by literature curation

Genes (7):
CCND1 DLK1 DLK2 DNER EGFL7 HES1 SOX9

Set: PMC11201617__F6
Notch signaling pathway (Pathway Figure Optical Character Recognition, )
Study: PMC11201617
Link: https://pfocr.wikipathways.org/figures/PMC11201617__F6.html
